Set: YAP1
Species: Homo sapiens
Database: Harmonizome dataset ChEA Transcription Factor Targets
Description: Yes-associated protein 1. This gene encodes a downstream nuclear effector of the Hippo signaling pathway which is involved in development, growth, repair, and homeostasis. This gene is known to play a role in the development and progression of multiple cancers as a transcriptional regulator of this signaling pathway and may function as a potential target for cancer treatment. Alternative splicing results in multiple transcript variants encoding different isoforms. [provided by RefSeq, Aug 2013] (NCBI Entrez Gene Database, 10413)
Link: http://www.ncbi.nlm.nih.gov/gene/10413
Set type: transcription factor
Association: target gene-transcription factor associations from low-throughput or high-throughput transcription factor functional studies
Measurement: association by data aggregation

Genes (2212):
A1BG A2M AACS AADAT AATF ABCA13 ABCB10 ABCB7 ABCC12 ABCC4 ABCC5 ABCC6 ABHD6 ABR ABTB3 ACACA ACACB ACAP2 ACCSL ACLY ACO1 ACOT1 ACOT11 ACOX3 ACP7
ACSL1 ACTA1 ACTB ACTBL2 ACTC1 ACTN4 ACTR2 ACTRT2 ACYP2 ADAD1 ADAM12 ADAM5 ADAMTS17 ADAMTS18 ADAMTS2 ADAMTS3 ADAMTS9 ADAMTSL1 ADAR ADARB2 ADCK5 ADCY1 ADCYAP1 ADD1 ADD2
ADD3 ADGRA2 ADGRB2 ADGRB3 ADGRD1 ADGRG1 ADGRG7 ADGRL2 ADGRL3 ADGRL4 ADGRV1 ADH1A ADORA2B ADRA1A ADRA2A ADRB1 ADRB2 ADTRP AFAP1 AFF3 AFG3L1P AFMID AGA AGAP1 AGFG2
AGL AGO2 AGRN AGTPBP1 AHCYL2 AHDC1 AJAP1 AK5 AKAP10 AKAP13 AKAP8L AKIP1 AKIRIN2 AKT1 ALCAM ALDH1A3 ALDH3A1 ALDOA ALKBH8 ALS2 AMMECR1 AMPD3 AMPH ANAPC7 ANGEL1
ANGPT2 ANK1 ANK2 ANKFN1 ANKLE1 ANKRD10 ANKRD11 ANKRD27 ANKRD33 ANKRD36 ANKRD53 ANKRD55 ANKRD6 ANKRD9 ANKS1B ANO2 ANO4 ANO5 ANP32E ANTXR2 ANXA1 ANXA11 ANXA2 ANXA4 ANXA5
AOAH AP1G1 AP3B1 AP3S2 APBA1 APBA2 APBB2 APC API5 APLP2 APOB APOOL APP APPBP2 APPL2 AQP1 ARAP3 ARF1 ARF5 ARFGEF3 ARGLU1 ARHGAP10 ARHGAP21 ARHGAP26 ARHGAP42
ARHGDIA ARHGEF10L ARHGEF26 ARHGEF28 ARHGEF7 ARID1B ARID2 ARID4A ARL10 ARL14EPL ARL15 ARL4A ARL4C ARL4D ARL8B ARNT ARNT2 ARPC1A ARRB1 ARRDC4 ARSG ARVCF ASAH1 ASAP2 ASIC1
ASIC2 ASNS ASPSCR1 ASRGL1 ATF7IP ATP10A ATP10B ATP11B ATP12A ATP1A1 ATP1B3 ATP23 ATP2A3 ATP2B2 ATP2C2 ATP5F1B ATP5MC3 ATP6AP2 ATP6V0E2 ATP6V1B2 ATP6V1E2 ATRNL1 ATXN1 ATXN10 ATXN7L3B
AUH AUP1 AUTS2 AXDND1 AXIN2 B3GALNT2 B3GAT2 B3GLCT B3GNT2 B3GNT7 B4GALNT3 B4GALT7 BACE2 BACH2 BAIAP2L1 BANF1 BARX2 BASP1 BATF BBS7 BCAR1 BCAR3 BCAS3 BCCIP BCDIN3D
BCL11A BCL11B BCLAF1 BCR BEND6 BET1 BHLHE40 BHLHE41 BICD1 BID BIRC5 BLNK BMP4 BMP7 BMPR1B BMPR2 BPNT2 BPTF BRCA2 BRD2 BRD3 BRD4 BRD7 BRINP1 BRIP1
BRK1 BRME1 BTBD9 BTG1 C12orf57 C16orf95 C17orf67 C1GALT1 C1orf21 C21orf91 C2CD5 C5orf15 C6orf118 C6orf62 C8orf48 C9orf72 CA2 CABCOCO1 CABIN1 CACHD1 CACNA1A CACNA1C CACNA1D CACNA1E CACNA2D1
CADM1 CADM2 CALCOCO1 CALM2 CALR CAMK1D CAMK1G CAMK2B CAMTA1 CAND2 CANX CAPN15 CAPN8 CAPNS1 CAPZB CARD11 CARHSP1 CARMIL2 CASC3 CASP8AP2 CASQ1 CASQ2 CAST CBFA2T3 CBLN1
CBLN4 CBR4 CBX7 CCDC171 CCDC178 CCDC185 CCDC39 CCDC54 CCDC68 CCDC77 CCN2 CCND1 CCND2 CCND3 CCNG2 CCNH CCP110 CCT6B CD109 CD164 CD180 CD24 CD244 CD300E CD36
CD68 CD9 CD93 CDC16 CDC34 CDC42 CDC42SE2 CDC73 CDH1 CDH10 CDH13 CDH18 CDH2 CDH20 CDH3 CDH5 CDH6 CDH7 CDH8 CDH9 CDIP1 CDK17 CDK5RAP2 CDK8 CDKAL1
CDKN2D CDON CDT1 CDYL CDYL2 CELF2 CENPE CEP112 CEP164 CERT1 CFAP20DC CFAP263 CFAP36 CFAP418 CFAP52 CFDP1 CFL1 CHAC2 CHCHD3 CHD2 CHD3 CHD7 CHD9 CHFR CHL1
CHMP2B CHORDC1 CHRDL1 CHRM3 CHRNA7 CHRNA9 CHST1 CHST11 CHST2 CITED2 CLCN4 CLDN3 CLEC14A CLEC16A CLEC4M CLGN CLINT1 CLN8 CLPTM1L CLTC CLUH CLVS1 CLXN CLYBL CMSS1
CMTR1 CNGB3 CNN3 CNOT1 CNOT3 CNTN6 CNTNAP2 CNTNAP3 CNTNAP4 CNTNAP5 COG2 COG6 COL14A1 COL18A1 COL19A1 COL23A1 COL25A1 COL4A1 COL4A2 COL4A3 COL4A5 COL4A6 COMMD1 COPS8 COX10
COX5A COX6C COX7C CPA3 CPA6 CPE CPEB3 CPLX2 CPNE2 CPNE7 CPPED1 CPQ CPSF6 CPT2 CPZ CR2 CRADD CRBN CREBBP CRHR1 CRIP1 CRISPLD2 CRTC1 CRYAA CSDE1
CSF2RA CSF3R CSGALNACT1 CSK CSMD1 CSMD3 CSNK1D CTBP2 CTCF CTNNA1 CTNNA2 CTNND2 CTSB CTSO CTTNBP2 CUEDC1 CUL1 CUL4A CUX1 CUX2 CXADR CYB5B CYB5D2 CYB5R3 CYC1
CYP17A1 CYP39A1 CYP3A5 CYRIA DAB1 DAB2 DACH1 DAPK1 DCAF8 DCDC2 DCLK1 DCLK2 DCN DCTN1 DDHD1 DDIT3 DDX10 DDX18 DDX39A DDX46 DDX5 DEFB1 DELE1 DENND5A DET1
DGKG DGKI DGKK DHCR24 DHX40 DIAPH3 DIP2C DIPK2A DIRAS2 DKK2 DLC1 DLD DLEU7 DLG1 DLGAP1 DLGAP2 DLX4 DMAC1 DMBX1 DMD DMRT1 DMXL1 DNAH2 DNAH8 DNAJA2
DNAJB1 DNAJC1 DNAJC11 DNAJC15 DNAJC19 DNAJC7 DOCK10 DOCK2 DOCK8 DORIP1 DPH5 DPP10 DPP6 DPPA4 DPY19L1 DPYD DPYS DPYSL3 DPYSL5 DRD2 DRD3 DSEL DSP DST DSTYK
DTNA DTNB DTNBP1 DTWD1 DTWD2 DUSP10 DUSP26 DUSP4 DUSP5 DYM DYNC1H1 DYNC1I1 DYNLL2 DYRK1A DYRK2 DYSF E2F7 EAPP EBF1 EBF3 ECPAS EDNRA EEA1 EEF1A1 EEF1E1
EEF2 EEF2K EEF2KMT EEFSEC EFCAB6 EFHB EFL1 EFR3A EGF EGFLAM EHD2 EHD4 EIF2B5 EIF3B EIF3C EIF4A2 EIF4ENIF1 EIF4G2 EIF4G3 EIF5 EIF5A ELAC2 ELAVL2 ELAVL4 ELL2
ELMOD2 ELOVL2 ELOVL4 ELOVL5 ELOVL6 ELOVL7 EMCN EMID1 EML1 EML4 EML5 EMP2 EMSY ENC1 ENDOV ENO1 ENOX1 ENPEP ENPP1 ENPP6 EPAS1 EPB41L4A EPB41L4B EPHA4 EPHA5
EPHA6 EPHA7 EPHB1 EPHB2 EPM2A EPS15 ERBB2 ERBB3 ERBIN EREG ERI3 ERRFI1 ESM1 ESRP2 ESRRB ETAA1 ETL4 ETV6 EVC2 EXOC1 EXOC2 EXOC3L4 EXOC4 EXOC7 FA2H
FABP5 FAM110B FAM120C FAM174A FAM181B FAM186B FAM221B FAM241A FAM53A FAM78B FANCC FANCL FAR2 FARP1 FASLG FAT1 FAT3 FAT4 FAXC FBLN5 FBP1 FBXL4 FBXL7 FBXO11 FBXO31
FBXO47 FBXO9 FBXW11 FBXW4 FBXW7 FCGR1A FCHSD2 FCRLA FERRY3 FGD4 FGD6 FGF10 FGF18 FGFR1 FGFR2 FGGY FGL1 FHIT FHL1 FLOT2 FLRT2 FLVCR2 FMN2 FN1 FNDC3A
FNDC7 FOXA1 FOXC1 FOXF1 FOXG1 FOXO1 FOXQ1 FREM2 FRG1 FRMD4B FRMD6 FRMPD4 FRS2 FSTL4 FTH1 FTL FTO FUNDC1 FUS FUT2 FUT8 FXN FXYD1 FXYD4 FZD2
G2E3 GAB1 GADD45A GADD45B GADD45G GADL1 GALNT5 GALNTL6 GAN GAP43 GAREM1 GARS1 GAS2L1 GAS7 GASK1B GATA2 GATA3 GATA4 GBP2 GBX2 GCFC2 GCGR GCK GCLC GCLM
GDF15 GDI2 GFRA2 GGT5 GHR GLI2 GLI3 GLIS3 GLO1 GLP2R GLRA1 GLRX3 GLS GLUL GMDS GMPR GNA11 GNA14 GNAI1 GNAL GNAS GNB1 GNB1L GNG12 GNG2
GNG7 GNL3L GNPDA2 GOLIM4 GOLPH3 GORAB GOSR2 GOT2 GPAT3 GPBP1 GPC5 GPC6 GPHN GPR157 GPR26 GPR37L1 GPR85 GPRC5D GPRIN3 GPX8 GRAMD2B GRAP2 GRB10 GRHL3 GRIA1
GRIA3 GRID1 GRID2 GRIK3 GRIN2A GRIN2B GRIP1 GRK1 GRM4 GRM5 GRM7 GRM8 GRPEL1 GRXCR1 GSDMC GSE1 GSG1L GSK3B GSPT1 GSR GTF2H1 GTF2I GTF3A GTF3C1 GTF3C6
GUCY1A2 GUCY2EP GUCY2GP GXYLT1 GYPA GYPC H1-1 H1-10 H1-2 H1-3 H1-5 H2AX H2BP2 H3-3B H3C6 H4C14 H4C16 H4C6 H6PD HACD3 HACE1 HAND1 HAO2 HAPLN1 HAPLN3
HAPSTR1 HAS2 HBS1L HDAC4 HDHD3 HDLBP HEBP1 HECTD1 HELZ HEMK2 HEPACAM2 HES1 HEXIM1 HEXIM2 HHAT HHIP HIC2 HIRA HIVEP1 HIVEP3 HLCS HMCES HMGA2 HMGB4 HMOX2
HNRNPA2B1 HNRNPD HNRNPDL HNRNPH1 HNRNPL HNRNPU HOOK3 HORMAD2 HOXB3 HOXC4 HPF1 HRH1 HS3ST1 HS3ST3B1 HS3ST5 HS6ST1 HSD17B10 HSD17B2 HSP90AB1 HSPA4 HSPA5 HTR1A HTR2C HYDIN IARS1
IBTK ID2 ID4 IDH2 IFNG IFNGR2 IFT57 IGF1R IGFBP3 IGFBP7 IGSF21 IGSF3 IL12B IL15 IL16 IL17B IL21 IL7 IL7R IMPACT INHBA INPP4B INPP5A INPP5B INPP5F
INSM2 INSR INTS10 INTU IPO11 IPO9 IQSEC1 IRF2 IRS1 IRX2 IRX3 IRX4 IRX5 IRX6 ISX ITFG1 ITGA11 ITPKB ITPRIP IZUMO1 IZUMO1R JADE1 JAK1 JAKMIP1 JARID2
JUP KANK1 KARS1 KAZN KBTBD8 KCMF1 KCNA10 KCNAB1 KCND2 KCND3 KCNG1 KCNH1 KCNH3 KCNH5 KCNH6 KCNIP1 KCNIP4 KCNJ12 KCNJ6 KCNK3 KCNK9 KCNMB2 KCNQ1 KCNQ3 KCNQ5
KCNS3 KCTD3 KDM2A KDM2B KDM3A KDM5B KDM7A KDM8 KHDC4 KIAA0232 KIAA0825 KIF14 KIF1C KIF2A KIF3A KIFC3 KIR3DL2 KIRREL1 KIRREL3 KIT KLC1 KLF12 KLF2 KLF4 KLF6
KLF9 KLHDC10 KLHL20 KLHL25 KLHL4 KLHL8 KMT2C KPNA3 KPNA4 KRAS KRT13 KRT15 KRT17 KRT5 KRT7 KRT8 KSR1 KSR2 L1TD1 LAMA1 LAMA2 LAMB2 LAPTM5 LARGE1 LARP7
LARS2 LASP1 LCP2 LDB2 LDLRAD4 LEF1 LEMD2 LEMD3 LEO1 LETMD1 LHFPL2 LHFPL3 LHFPL7 LHX5 LHX8 LIF LIMA1 LIMCH1 LIMK2 LIN9 LIPC LIPF LITAF LMNA LMNTD1
LMX1B LNX1 LOC101928761 LPCAT2 LPP LRBA LRIG1 LRIG2 LRIG3 LRP12 LRP8 LRRC32 LRRC4C LRRC58 LRRC59 LRRC8D LRRC9 LRRN3 LRRTM3 LSAMP LSM14A LSM4 LSM6 LTN1 LUC7L3
LUZP2 LY86 LYPD1 LYPLAL1 MAB21L1 MACF1 MACROH2A1 MAD1L1 MAF MAFK MAGED1 MAGI1 MAGI2 MAGI3 MALT1 MAMDC2 MAML2 MAML3 MAN1A1 MAN1C1 MAN2A1 MANEAL MAP1B MAP1S MAP2K6
MAP3K13 MAP3K7 MAP4K3 MAPK10 MAPT MARCKS MARCKSL1 MARCO MARK1 MARK2 MATN1 MATR3 MB MBNL2 MBP MBTPS1 MC2R MCC MCHR1 MCL1 MCM3AP MCM5 MCMDC2 MCPH1 MDGA2
MDM4 MECOM MED1 MED10 MED24 MED26 MED9 MEDAG MEF2A MEF2C MEF2D MEGF10 MEGF9 MEIS1 MELK METTL14 METTL24 MFAP3 MFHAS1 MFSD11 MFSD2B MGAT2 MGAT4C MGAT5 MGAT5B
MGMT MICALL2 MICU1 MICU2 MID1 MIS18A MITF MKI67 MKLN1 MKRN1 MLLT6 MMAA MMD2 MME MORC1 MORC2 MORC3 MPHOSPH6 MPV17L MRC2 MREG MRPL14 MRPS23 MRPS30 MRTFB
MSH2 MSI2 MSR1 MSRA MSX2 MTCL1 MTG1 MTHFD1L MTIF2 MTMR10 MTMR14 MTMR3 MTPAP MTSS1 MTTP MTUS1 MTUS2 MYB MYBPC1 MYBPC2 MYC MYCBP MYCN MYH10 MYH3
MYH9 MYL6B MYLK MYO10 MYO16 MYO18A MYO1D MYO1E MYO3A MYO5B MYO9B MYOCD MYOM3 MYRFL NAA11 NAA25 NAA30 NACC2 NALF1 NAMPT NANOS1 NANOS3 NARS2 NAT1 NAV2
NAV3 NAXD NBEAL1 NCALD NCOA1 NCOA2 NCOA4 NCOA7 NCOR1 NCOR2 NDC80 NDFIP2 NDN NDRG1 NDRG4 NDST1 NDST4 NDUFAB1 NDUFS4 NECTIN1 NECTIN3 NEDD1 NEGR1 NEIL3 NELL2
NETO1 NEURL1 NF1 NFAT5 NFE2L3 NFIA NFIB NFIL3 NFIX NFKB1 NIPA1 NIPBL NKAIN3 NKX2-8 NKX6-1 NLGN1 NLK NLRP4 NMD3 NME7 NMNAT2 NMT1 NOB1 NOCT NOD1
NOPCHAP1 NOS1 NOS1AP NOS2 NPAS3 NPEPPS NPHS1 NPTX2 NPVF NPY NPY1R NPY5R NR1D1 NR1H4 NR2F2 NR3C2 NR4A3 NR5A2 NRCAM NRDC NRG1 NRIP1 NRSN1 NRXN3 NSD2
NSMCE2 NTM NTN1 NTPCR NTRK2 NTRK3 NUBPL NUCB2 NUDCD1 NUDCD3 NUDT12 NUDT4 NUDT7 NUFIP2 NUMA1 NUMB NUP93 NWD1 NXPE4 NYAP1 NYAP2 OASL ODF1 OGDH OLFM1
ONECUT3 OPA1 OR56B4 OR9I1 ORMDL3 OSBP2 OSBPL10 OSBPL1A OSBPL9 OSTF1 OTUD4 OVOL2 OXR1 OXTR P2RY12 P4HA2 PABPC1 PABPC4L PABPN1 PAFAH1B1 PAIP2 PALLD PALM PALM2AKAP2 PAPSS2
PAQR3 PAQR8 PARD3 PARD3B PARD6G PARM1 PARN PARP14 PARVA PATZ1 PAX2 PAX7 PBK PCBP1 PCBP2 PCCB PCDH10 PCDH17 PCDH18 PCDH19 PCDH20 PCDH9 PCF11 PCGF2 PCLO
PCMT1 PCMTD1 PCNX2 PCSK9 PDE10A PDE1C PDE3A PDE4A PDE4B PDE4C PDE4D PDE7B PDIA5 PDIA6 PDK4 PDLIM7 PDSS2 PDZD2 PDZRN3 PEAK1 PELI1 PEMT PEPD PEX12 PEX2
PEX5L PFKFB4 PFKM PFKP PFN1 PGBD5 PGK2 PGLS PGM5 PGS1 PHACTR1 PHACTR2 PHC1 PHF12 PHF2 PHF21B PHF3 PHKB PHLPP2 PIAS1 PIEZO2 PIGK PIGQ PIK3IP1 PIK3R1
PIK3R2 PIM1 PISD PITPNA PITPNB PITPNC1 PITPNM2 PITPNM3 PITRM1 PITX1 PKD1L2 PKIA PKN2 PLA2G3 PLA2G4A PLAC8 PLAT PLCE1 PLCH1 PLCXD1 PLD1 PLEK2 PLEKHA5 PLEKHB1 PLK3
PLPP4 PLPP5 PLXDC2 PLXNA2 PLXNC1 PMFBP1 PMP22 PMS1 PNLDC1 PNOC POC5 PODXL POFUT2 POFUT3 POLB POLE4 POLR3K POU2F1 POU3F1 PPA2 PPARA PPARG PPARGC1A PPFIA2 PPFIBP1
PPIF PPM1H PPM1L PPP1CA PPP1R12A PPP1R15A PPP1R1B PPP1R3B PPP1R9A PPP1R9B PPP2CA PPP2R2B PPP2R5C PPP2R5E PPP3CA PPP4R3A PRDX1 PRDX2 PRICKLE1 PRIM2 PRIMA1 PRKACA PRKAR1A PRKCA PRKCB
PRKCE PRKCQ PRKD2 PRKG1 PRKN PRLR PROK2 PROS1 PROX1 PRSS12 PRSS54 PSD3 PSMA6 PSMB4 PSMD3 PSMD7 PSME4 PSTPIP1 PTBP2 PTCH1 PTCHD1 PTDSS1 PTEN PTGER3 PTGFRN
PTMA PTN PTPN11 PTPN13 PTPN14 PTPN2 PTPN3 PTPRD PTPRE PTPRM PTPRQ PTPRU PTTG1IP PTX3 PVR PXN PXYLP1 PYY QSOX1 R3HDM2 RAB10 RAB11A RAB11FIP4 RAB22A RAB38
RAB3B RABEP2 RACK1 RAD23B RAD50 RAD51B RAI1 RANBP17 RANBP9 RAP1B RAP1GAP2 RAP2B RAPGEF2 RASA3 RASGEF1C RASGRF1 RASGRF2 RASSF10 RAVER2 RBBP8 RBFOX1 RBFOX2 RBM19 RBM33 RBM34
RBMS3 RBMY1A1 RBPMS RBPMS2 RBSN RCAN1 RCC2 REEP1 RELN RELT RERE REST RETREG1 RFC1 RFK RFX3 RFX4 RFX7 RGL1 RGMA RGMB RGS18 RGS6 RGS9 RHBDL3
RHOB RHOC RIC8B RIMS1 RIPOR1 RNF10 RNF13 RNF185 RNF207 RNF216 RNF220 RNF32 RNF43 RNF44 RNH1 ROBO1 ROBO2 ROPN1 ROR1 RPAP3 RPH3A RPL13A RPL34 RPL37 RPL38
RPL6 RPL8 RPN1 RPS3 RPS5 RPS6KA1 RPS6KB1 RPS7 RPS9 RPTOR RREB1 RSF1 RSPO3 RSRC1 RTL1 RUFY4 RUNX1 RUNX3 RXFP1 RYBP RYR1 S100A6 S100G S1PR3 SALL1
SALL3 SAMD4A SAMSN1 SASH1 SAT1 SBSPON SC5D SCARB1 SCEL SCG3 SCHIP1 SCMH1 SCN4A SCNN1B SCPEP1 SCRG1 SCRN1 SCYL1 SDAD1 SDCCAG8 SDK1 SDK2 SEC14L1 SEC16B SEC22A
SEC24B SEC24C SEC61A1 SEC61G SELP SEMA3A SEMA3G SEMA4A SEMA4B SEMA5A SEMA5B SEMA6A SERBP1 SERP1 SERTAD2 SESN3 SETBP1 SETD7 SEZ6 SEZ6L SF3B5 SFI1 SFRP2 SFSWAP SFXN5
SGCB SGCD SGCZ SGIP1 SGK1 SH2D1A SH3GL3 SH3KBP1 SH3PXD2A SHCBP1 SHE SHH SHISA3 SHISA6 SHMT1 SHOX2 SHROOM3 SHTN1 SI SIAH3 SIK1 SIL1 SIPA1L2 SIX2 SIX6
SKAP2 SKI SKIC8 SKIL SKOR2 SKP1 SLC10A2 SLC10A7 SLC12A2 SLC12A8 SLC13A1 SLC14A2 SLC15A2 SLC15A4 SLC16A11 SLC16A12 SLC16A14 SLC16A2 SLC18A1 SLC1A3 SLC1A4 SLC1A5 SLC22A23 SLC22A25 SLC25A26
SLC25A36 SLC26A7 SLC26A9 SLC28A3 SLC2A1 SLC2A3 SLC30A3 SLC30A5 SLC30A7 SLC35B3 SLC35F1 SLC35F3 SLC35F4 SLC35F6 SLC35G2 SLC36A4 SLC38A2 SLC38A4 SLC39A10 SLC39A11 SLC3A2 SLC40A1 SLC44A4 SLC45A4 SLC46A3
SLC4A1 SLC4A3 SLC5A1 SLC60A1 SLC66A3 SLC6A5 SLC6A6 SLC7A1 SLC7A11 SLC7A2 SLC7A8 SLC8A1 SLC9A9 SLCO1A2 SLF2 SLIT1 SLIT2 SLIT3 SLITRK1 SLITRK2 SLN SMAD3 SMAD6 SMARCA2 SMARCA5
SMARCAD1 SMC2 SMG6 SMPD3 SMPX SMTN SMYD2 SMYD3 SMYD4 SNAPC1 SNCA SND1 SNF8 SNRNP70 SNRPB SNRPE SNRPN SNTB2 SNX16 SNX18 SNX19 SNX29 SNX31 SOCS6 SOD1
SORCS1 SORCS3 SOWAHA SOX1 SOX4 SOX5 SOX9 SP1 SP110 SP2 SP4 SPACA7 SPAG17 SPAG6 SPARCL1 SPATA16 SPATA2L SPATA6 SPATS2L SPCS3 SPDL1 SPECC1L SPEF2 SPG7 SPIN1
SPIRE1 SPNS3 SPON1 SPP1 SPRED2 SPRY2 SPSB1 SPSB4 SPTBN1 SPTLC1 SPTSSA SREBF1 SREK1 SRGAP2 SRP9 SRPK2 SRRM2 SRSF2 SRSF5 SSBP2 SSBP3 SSTR1 ST14 ST3GAL1 ST3GAL3
ST6GALNAC2 ST6GALNAC3 ST8SIA1 ST8SIA4 STARD10 STARD13 STARD4 STAT3 STEAP3 STIM2 STK40 STMN2 STOX2 STRADB STXBP4 STXBP5 STXBP6 SUCLG1 SUCLG2 SULF1 SUMF1 SUPT3H SUPT5H SV2B SVIL
SYK SYN3 SYNDIG1 SYNE2 SYNGR2 SYP SYPL2 SYT16 TAB2 TAC4 TACC1 TACC2 TACR3 TACSTD2 TAF1 TAF12 TAF3 TAF7 TAGAP TANC2 TANGO6 TAOK1 TAPT1 TARM1 TAS2R1
TBC1D2B TBC1D9B TBCA TBCCD1 TBCE TBL1X TBL1XR1 TBPL1 TBX18 TBX3 TCERG1L TCF20 TCF3 TCF7L2 TDG TDRD3 TEAD4 TECR TENM2 TENM4 TENT5B TET2 TEX14 TEX15 TEX2
TEX35 TEX47 TGFB2 TGFBR3 THRA THSD4 THSD7B THUMPD3 TIAM2 TIFA TIGD2 TJP1 TJP2 TK2 TLCD4 TLE3 TLE4 TLK1 TLL1 TM2D1 TM4SF1 TM4SF4 TMC3 TMEFF2 TMEM106B
TMEM108 TMEM114 TMEM117 TMEM132D TMEM135 TMEM161B TMEM171 TMEM174 TMEM178A TMEM178B TMEM18 TMEM200A TMEM232 TMEM245 TMEM33 TMEM45A TMEM50A TMEM72 TMPO TMPRSS2 TMSB10 TMSB4X TMX1 TMX3 TNC
TNFAIP3 TNFRSF13B TNFRSF8 TNFSF8 TNNI3K TNRC6A TNRC6C TNS3 TOB1 TOLLIP TOMM20 TOX TOX3 TP63 TPD52 TPD52L1 TPK1 TPM1 TRAF3 TRAF5 TRAFD1 TRAM1 TRAPPC6B TRAPPC9 TRIB1
TRIM24 TRIM29 TRIM33 TRIM37 TRIM44 TRIM52 TRIM61 TRIML1 TRIR TRMT9B TRPA1 TRPC7 TRPM1 TRPM4 TRPM8 TRPS1 TSACC TSHZ1 TSHZ3 TSLIG3A TSNAX TSPAN11 TSPAN5 TSSK4 TTC12
TTC13 TTC14 TTC21B TTC29 TTC9 TTLL10 TTLL5 TTYH2 TUBB TUBB3 TUBB4B TUBB6 TUSC1 TUSC3 TUT7 TWIST2 TXK TXNDC11 TXNL1 TYRP1 U2AF2 UBALD2 UBASH3A UBASH3B UBB
UBE2U UBE2Z UBE4B UBQLN1 UBR2 UBTD2 UBXN2B UCP2 UGCG UGGT2 UGP2 UGT1A10 UGT2A2 UHRF2 UMPS UNC13B UNC5C UNC93A URI1 USO1 USP22 USP29 USP38 USP42 USP44
USP47 USP9Y UST UTP6 UTRN UVRAG UVSSA VAMP2 VANGL1 VANGL2 VCL VCPKMT VEGFC VGLL4 VIPAS39 VIPR2 VPS35L VPS53 VPS8 VRK1 VRK2 VSTM2B VSTM4 VTI1A VWA5B1
WASF3 WBP2 WDR1 WDR70 WDR76 WDR93 WIF1 WIZ WNK2 WNT11 WNT3 WNT4 WNT7B WSCD1 WSCD2 WWC2 WWOX XBP1 XKR5 XKR6 XKRX XPA XPNPEP1 XPO1 XXYLT1
XYLT1 YBX1 YBX3 YIPF5 YWHAE YWHAG ZBED3 ZBTB20 ZBTB7A ZBTB7C ZC3H15 ZC3H7A ZCCHC14 ZDHHC22 ZDHHC7 ZFAND5 ZFAND6 ZFHX3 ZFHX4 ZFP36L1 ZFPM1 ZFYVE28 ZFYVE9 ZHX2 ZKSCAN2
ZMAT4 ZMIZ1 ZMYND11 ZNF169 ZNF175 ZNF207 ZNF217 ZNF274 ZNF281 ZNF326 ZNF354A ZNF366 ZNF423 ZNF462 ZNF503 ZNF507 ZNF516 ZNF519 ZNF536 ZNF567 ZNF583 ZNF613 ZNF616 ZNF644 ZNF703
ZNF704 ZNF777 ZNF800 ZNF827 ZNHIT1 ZNRF1 ZPLD1 ZRANB2 ZSCAN2 ZSWIM9 ZZEF1 ZZZ3
